Organism: Homo sapiens
Source: miEAA, GO Annotations mature

microRNAs (2):
- hsa-miR-208a-3p
- hsa-miR-19a-3p

microRNA set: regulation of cardiac conduction (GO:1903779)
